Gene set: SR
Species: Homo sapiens
Database: Harmonizome dataset GDSC Cell Line Gene Expression Profiles
Set type: cell line
Association: gene-cell line associations by differential expression of gene across cell lines
Measurement: gene expression by microarray

High expression (285):
KIR3DL2, ARHGEF10, BMAL1, PRF1, PHF11, GZMB, HSPA1L, SH2D2A, LPXN, TMPRSS11D, NCR1, RCAN2, KIR3DL3, KIR2DS2, KIR2DL2, KIR2DS5, KIR3DL1, FAM50B, KIR2DS3, KIR2DL3, LAIR2, KIR2DL5A, GZMA, CST7, IRF5,
CACNA2D3, IL2RB, WDR1, PPP1R10, IL26, LPAL2, INSIG1, ALK, KIR2DL1, KBTBD11, WDFY3, JAK3, CHRNG, CDRT4, DMRT1, PGS1, NDST2, TEX12, TRPC3, PTPN22, POU4F3, GUSB, PTPRN2, CATR1, CD300C,
RALGDS, IL1RAP, PRMT2, THSD4, GYG1, KCNAB2, PDGFA, SMYD2, ZNF639, ADAM12, GPR85, NFIL3, GALNT2, ARL6IP5, CLIC1, SOCS1, BLTP1, SLC34A1, SPIDR, LILRP2, GPR171, PIGB, MC1R, CHSY1, PFKFB3,
CTRB2, SLFN12, TM6SF1, P2RX6, SELPLG, FUT7, CD47, SOCS3, NOD2, GBX2, IL1R1, BATF3, SEC31B, NME7, CLU, DNAJC4, CHST12, PCYOX1L, CACNA2D2, CD226, PTPRCAP, AUH, MCTP2, LARS2, FGF17,
GAS2L1, CFI, ZBED2, SLC25A30, G0S2, RUNX3, MYL6, PODNL1, KIR2DS4, GPT, DPY19L1, ID2, RAB9BP1, SLA, CD53, GK2, ZFAND5, HDC, SIRPG, CD93, TNS3, H2BC17, KIR2DS1, CEP68, CD247,
NADSYN1, GJA4, RAB3D, SLC28A2, TOR1AIP1, MBP, SOX5, FURIN, NINJ2, PCDHB1, DSPP, YME1L1, KIR3DX1, DELE1, CCSER2, HINT1, RORC, PPP2R2B, MARCHF2, RAC2, IL2RA, SMG7-AS1, TXK, GPR183, SERPINA1,
NYX, OSTF1, ZNF157, TMEM168, TRAF3IP3, PSTPIP1, IL1R2, GPR65, GPR15, PCDH12, EXOC4, ASIC1, ERC2, CXCR3, TNFRSF8, DYNC1H1, OGA, PRDM1, SLC26A4, DNAH3, CDC42SE1, HDAC3, ADCY7, TNFRSF4, STAT1,
ENPP1, OR2J3, ART1, PGLYRP1, TRIM14, CRYBA4, CYP1B1, QTMAN, SLC22A1, ADD1, PDE4DIP, PSEN2, SH3BP1, FAM124B, RFPL3, B2M, UBE2D2, ICOS, GPSM3, SH3BGRL3, PPOX, TDP1, TENM4, CHRD, S1PR4,
HIPK2, HDAC4, H2AC6, UBE2NL, NRCAM, TACR1, SQOR, ATP2B4, ROR2, ADAMDEC1, NR3C1, TSHB, TXN, MAN2B2, ALB, GAS1, H2AZ1, SCD5, CD40LG, PTEN, DRD2, ATF6B, TAP1, PTHLH, IL7,
SDCCAG8, PDE4D, NIT1, APOBEC2, IL4R, PTPRC, PLAGL1, KDSR, GGTLC1, HLX, TAPBPL, DAZAP2, ZMYM6, P2RX2, RAB11FIP5, CKMT2, TBCA, FAM110D, S100A4, BCL3, LAIR1, NPHP4, ZBTB7C, BMX, H4C1,
TPK1, SGMS1, CYTH4, SSTR5, IFNA16, STAT4, RBPJL, CNOT9, TENT5C, CNOT4, FCER1A, CCNA1, TSPAN31, JPH2, ANXA2P3, IFITM2, RRH, ARPC3, GRM6, VPS37A, HMGN3, HLA-G, SLC39A6, FASLG, ARNT,
MYBPC2, PSD4, ZNF395, FUCA1, TBX19, TLE3, IRF2, STX16, CDC42BPA, SERTAD2

Low expression (161):
MAPKAPK5, SH2B3, CHMP7, EPHB4, MRPS12, ASPSCR1, MYO5C, LAPTM4B, GGA2, SLC35H1, HP, CCDC86, STAU1, TOMM34, PEX10, CSE1L, TMEM97, DDI2, SCML2, LZTFL1, ESRRA, AHDC1, DBNDD2, WASF1, RABGAP1L,
DPM1, CCT6B, ZNF136, ECSIT, AGMAT, SLC22A14, CTIF, CKAP4, AK1, FXR2, CHKA, ZNF41, KDM5C, SQLE, AHCY, ADAMTSL3, ADORA2A, GART, KANK2, MICALL2, DNAJC11, SF3B2, SNHG3, CHPT1, LRP6,
DIABLO, PSMD3, TIMM8B, THTPA, BRD3, PLEKHG3, GABRA2, BYSL, MAPKAP1, ZFP36L2, GABRB2, DAG1, PALB2, CASKIN2, DENND4A, SOCS6, SORD, PSME3, CNTN1, MDN1, DDR1, ISYNA1, ZBTB18, FNBP1L, WWC1,
RAPGEF5, BCL7A, SPHK1, AXIN1, ZBTB10, TMEM132A, RPH3A, XPO4, DDX27, LONP1, NRIP1, KPNA1, LPCAT3, PLPPR2, ZBED4, ALDH2, FRS2, LARP4, WDR74, GINS4, C1QL1, CEBPB, STAG2, ZSCAN31, LRPPRC,
MRPL58, THRAP3, FXN, PES1, PPM1G, OCRL, JADE3, MYO5A, PDXK, MRPL12, ABCB6, BCR, FOXK2, ZNF44, PCSK1N, VN1R1, ERLIN1, UNC93B1, HOXA9, TERF2, U2SURP, CLIC4, PSAT1, RASSF2, PWP2,
LAMB2, ARHGAP32, NDST1, SMYD5, AKAP1, EIF5A2, GPX4, OBSL1, CLCN5, FPGS, URB2, ZNF331, CRHR2, ANKRD46, NSFL1C, VPS37B, THADA, ZNF473, GPR137B, GSTZ1, CD9, PRMT1, CACNA1A, ZNF79, ACACA,
EIF6, AAMP, ENTR1, NECAB3, TARBP1, ZNF571, CHRNA5, DCAF13, SH3PXD2A, ZNF573, SLC6A20
